Gene list: EAST syndrome ORPHA:199343
Species: Homo sapiens
Database: Enrichr library Orphanet Augmented 2021
Set type: genes associated with a disease
Resource: http://www.orphadata.org/

Genes (101):
ADCYAP1R1 ADGRA1 ADGRB3 AMER2 AQP4 ASTN1 ATP1A2 ATP1B2 ATP2B2 B3GAT1 BRINP2 BSN CA10 CABP1 CACNG3 CADM2 CHRNA4 CLVS2 CNTN2 CNTNAP4 CPLX2 CPNE6 CTNNA2 CTXND1 DIPK1C
DLG2 ELAVL3 ETNPPL FAIM2 GABRA1 GABRB2 GABRG1 GABRG2 GAD2 GFAP GPM6B GRIA2 GRIA4 GRIN2B GRM3 GRM5 HAPLN2 HEPN1 HTR5A IGSF11 IGSF21 JPH4 KCNA2 KCNC1 KCNC2
KCNJ10 KCNJ9 KIF5A LHFPL3 LRRC3B LRRTM3 LSAMP MAG MIR9-1HG MMD2 MT3 NCAN NEUROD6 NRXN1 NSG2 NTSR2 NXPH1 OPALIN OPCML PEX5L PHYHIPL PIRT PLP1 PLPPR1 PMP2
PSD2 RFX4 RIT2 SCN1A SCN2A SEPTIN4 SLC1A2 SLC24A2 SLC39A12 SLC6A1 SLCO1C1 SLITRK2 SLITRK3 ST8SIA3 STMN4 SYNPR SYP TCEAL5 TCEAL6 TMEM151B TMEM235 TNR TTBK1 TTYH1 VSTM2A
VSTM2B
